Organism: Rattus norvegicus
Source: Gene Ontology annotations
Aspect: molecular function
Evidence codes: IBA biological aspect of ancestor; IDA direct assay; IEA electronic annotation; IPI physical interaction; ISO sequence orthology; ISS sequence or structural similarity

Genes annotated directly (35):
- A2m (alpha-2-macroglobulin): enables, IBA; ISO
- Adamtsl4 (ADAMTS-like 4): enables, ISS; IEA; ISO
- Atp5f1a (ATP synthase F1 subunit alpha): enables, IPI with Capn1 PMID:20850499; IPI with Capn2 PMID:20850499
- Casp12 (caspase 12): enables, IDA PMID:18332441
- Casp3 (caspase 3): enables, IPI with Casp8 PMID:17518537
- Cast (calpastatin): enables, IDA PMID:19020622
- Cflar (CASP8 and FADD-like apoptosis regulator): enables, IPI with Casp8 PMID:17518537; IEA; ISO
- Cntnap2 (contactin associated protein 2): enables, IPI with Cpe PMID:19166515
- Cst3 (cystatin C): enables, IDA PMID:2622871; IDA PMID:8761177; IEA; ISO
- Cyss (cystatin S): enables, IDA PMID:9631169; IEA
- Dpp4 (dipeptidylpeptidase 4): enables, ISS; ISO
- F3 (coagulation factor III, tissue factor): enables, IPI with F7 PMID:18315926; IEA; ISO
- Fadd (Fas associated via death domain): enables, IPI with Casp8 PMID:17518537; IEA; ISO
- Fas (Fas cell surface death receptor): enables, IPI with Casp8 PMID:17518537
- Flot1 (flotillin 1): enables, IPI with UniProtKB:P56817 PMID:24612608; IBA; IEA; ISO
- Flot2 (flotillin 2): enables, IPI with UniProtKB:P56817 PMID:24612608; IBA
- Fn1 (fibronectin 1): enables, IPI with Mmp13 PMID:18039280; IPI with Mmp2 PMID:18039280; IPI with Mmp9 PMID:18039280; IEA; 1 more
- Hspa1a (heat shock protein family A (Hsp70) member 1A): enables, IPI with RGD:733294 PMID:16397188
- Hspa1b (heat shock protein family A (Hsp70) member 1B): enables, IPI with RGD:733294 PMID:16397188
- Itgb1 (integrin subunit beta 1): enables, IPI with Mmp14 PMID:19027888; ISO
- Kng2 (kininogen 2): enables, IPI with Ctsh PMID:3356189; IPI with Ctsl PMID:3356189; IPI with Ctsb PMID:3356189
- Lcn2 (lipocalin 2): enables, IPI with Mmp9 PMID:17148685
- Lrp1 (LDL receptor related protein 1): enables, IPI with Mmp13 PMID:10514495
- Mbl1 (mannose binding lectin 1): enables, IDA PMID:16272342
- Mbl2 (mannose binding lectin 2): enables, IPI with Masp1, Masp2 PMID:11337510
- Ndufs7 (NADH:ubiquinone oxidoreductase core subunit S7): enables, IPI with Psen1 PMID:22535952; IPI with Ncstn PMID:22535952
- Nfrkb (nuclear factor related to kappa B binding protein): enables, IBA; IEA; ISO
- Nos1ap (nitric oxide synthase 1 adaptor protein): enables, IPI with Cpe PMID:19553464
- Os9 (OS9, endoplasmic reticulum lectin): enables, IPI with RGD:10893 PMID:12093806
- Panx1 (Pannexin 1): enables, IPI with Casp1 PMID:19416975; IPI with Casp4 PMID:19416975
- Pycard (PYD and CARD domain containing): enables, IPI with Casp1 PMID:18367607; IPI with Casp1 PMID:19416975; IPI with Casp4 PMID:19416975; IEA; 1 more
- Serpine1 (serpin family E member 1): enables, IDA PMID:9316343; ISO
- Slc6a3 (solute carrier family 6 member 3): enables, IPI with Cpe PMID:19419578
- Timp1 (TIMP metallopeptidase inhibitor 1): enables, IPI with Mmp1 PMID:21846328
- Xiap (X-linked inhibitor of apoptosis): enables, IPI with Casp3 PMID:18485100; IPI with Casp9 PMID:18485100

Genes annotated directly: enables, IBA (5):
Mug5, Mug2, Pzp2, Mug1, Mug6

Genes annotated directly: enables, ISO (61):
- Csta (cystatin A)
- Ttn (titin)
- Ddt (D-dopachrome tautomerase)
- Anxa2 (annexin A2)
- Insl3 (insulin-like 3)
- Kit (KIT proto-oncogene receptor tyrosine kinase)
- Brca2 (BRCA2, DNA repair associated)
- Fam20c (FAM20C, golgi associated secretory pathway kinase)
- Col3a1 (collagen type III alpha 1 chain)
- Rffl (ring finger and FYVE-like domain containing E3 ubiquitin protein ligase)
- Ntrk2 (neurotrophic receptor tyrosine kinase 2)
- Serpinf2 (serpin family F member 2)
- Mbp (myelin basic protein)
- Ryr1 (ryanodine receptor 1)
- Comp (cartilage oligomeric matrix protein)
- Ldlr (low density lipoprotein receptor)
- Mif (macrophage migration inhibitory factor)
- Tp53 (tumor protein p53)
- Timp2 (TIMP metallopeptidase inhibitor 2)
- Fcer2 (Fc epsilon receptor II)
- Vwf (von Willebrand factor)
- Serpinc1 (serpin family C member 1)
- Rnf139 (ring finger protein 139)
- Polg (DNA polymerase gamma, catalytic subunit)
- Ins2 (insulin 2)
- Psap (prosaposin)
- Serpinb3 (serpin family B member 3)
- Cd177 (CD177 molecule)
- Plg (plasminogen)
- Sell (selectin L)
- Serpinb3a (serpin family B member 3A)
- Itga3 (integrin subunit alpha 3)
- Gsk3b (glycogen synthase kinase 3 beta)
- Serpina1 (serpin family A member 1)
- Sri (sorcin)
- Alpi (alkaline phosphatase, intestinal)
- Tnfrsf8 (TNF receptor superfamily member 8)
- Atp9a (ATPase phospholipid transporting 9A)
- Furin (furin (paired basic amino acid cleaving enzyme))
- Rock2 (Rho-associated coiled-coil containing protein kinase 2)
- Sh3pxd2a (SH3 and PX domains 2A)
- Tnfrsf10b (TNF receptor superfamily member 10b)
- Xbp1 (X-box binding protein 1)
- Stim1 (stromal interaction molecule 1)
- Il1r1 (interleukin 1 receptor type 1)
- Hspg2 (heparan sulfate proteoglycan 2)
- Dvl3 (dishevelled segment polarity protein 3)
- Adrm1 (ADRM1 26S proteasome ubiquitin receptor)
- Col1a2 (collagen type I alpha 2 chain)
- Derl1 (derlin 1)
- Twnk (twinkle mtDNA helicase)
- Adamts4 (ADAM metallopeptidase with thrombospondin type 1 motif, 4)
- Bdkrb2 (bradykinin receptor B2)
- Apc (APC regulator of WNT signaling pathway)
- Serpinb9 (serpin family B member 9)
- Cdk5r1 (cyclin-dependent kinase 5 regulatory subunit 1)
- Serpinb6a (serpin family B member 6A)
- Trip4 (thyroid hormone receptor interactor 4)
- Bcl2 (BCL2, apoptosis regulator)
- Serpina5 (serpin family A member 5)
- F2rl3 (F2R like thrombin or trypsin receptor 3)

Genes annotated directly: enables, IEA; ISO (26):
Tnfaip3, Pink1, Col1a1, Tnf, Chl1, Lonp2, Cstb, Fap, Malt1, F2rl1, Bin1, Cst7, Bank1, Itgav, Serpinb13, Itgb3, Bcl10, Elane, Ccbe1, Tysnd1, Slc2a13, Prnp, Casp8ap2, Ecm1, Thbs1,
Cradd

Genes annotated directly: enables, IEA (7):
- Cst11 (cystatin 11)
- Cst13 (cystatin 13)
- Cst5 (cystatin D)
- Cst6 (cystatin E/M)
- Cst8 (cystatin 8)
- Cstl1 (cystatin-like 1)
- Cyssl1 (cystatin S like 1)

Further genes annotated to more specific terms (29):
- Amfr (autocrine motility factor receptor)
- Bag6 (BAG cochaperone 6)
- Bcl2l10 (Bcl2-like 10)
- Bfar (bifunctional apoptosis regulator)
- Chmp3 (charged multivesicular body protein 3)
- Cltc (clathrin heavy chain)
- Ctsg (cathepsin G)
- Hdac3 (histone deacetylase 3)
- Lcor (ligand dependent nuclear receptor corepressor)
- LOC100360522 (ribosomal protein P1-like)
- Marchf6 (membrane associated ring-CH-type finger 6)
- Nherf4 (NHERF family PDZ scaffold protein 4)
- Nlrc4 (NLR family, CARD domain containing 4)
- Nol3 (nucleolar protein 3)
- Park7 (Parkinsonism associated deglycase)
- Prkn (parkin RBR E3 ubiquitin protein ligase)
- Pten (phosphatase and tensin homolog)
- Rad23a (RAD23 nucleotide excision repair protein A)
- Riok3 (RIO kinase 3)
- Ripk2 (receptor-interacting serine-threonine kinase 2)
- Rplp1 (ribosomal protein lateral stalk subunit P1)
- Sart3 (spliceosome associated factor 3, U4/U6 recycling protein)
- Selenos (selenoprotein S)
- Sirt1 (sirtuin 1)
- Spata2 (spermatogenesis associated 2)
- Sumo1 (small ubiquitin-like modifier 1)
- Syvn1 (synoviolin 1)
- Tifab (TIFA inhibitor)
- Vcp (valosin-containing protein)

GO term: protease binding
Binding to a protease or a peptidase.
Identifier: GO:0002020
Parent terms: is a enzyme binding
Child terms with annotated genes: caspase binding (9); ubiquitin-specific protease binding (22)
